Structure: vasculature of sinovaginal bulb
Species: Mus musculus
Database: Alliance of Genome Resources curated wild-type expression
Identifier: EMAPA:31224
Parent terms: part of sinovaginal bulb; part of developing vasculature of vagina
Aspect: anatomical structure

Genes expressed here (21):
- Cd34 (CD34 antigen): (TS27, RNA in situ); (TS25, RNA in situ)
- Ddr2 (discoidin domain receptor family, member 2): (TS25, RNA in situ) PMID:21905163
- Dnmt1 (DNA methyltransferase 1): (TS25, RNA in situ); (TS25, RNA in situ) PMID:21905163
- Dnmt3a (DNA methyltransferase 3A): (TS25, RNA in situ); (TS25, RNA in situ) PMID:21905163
- Dnmt3b (DNA methyltransferase 3B): (TS24, RNA in situ); (TS25, RNA in situ); 2 more
- Eaf2 (ELL associated factor 2): (TS25, RNA in situ) PMID:21905163; (TS25, RNA in situ)
- Ebf3 (early B cell factor 3): (TS25, RNA in situ) PMID:21905163
- Ets1 (Ets proto-oncogene 1, transcription factor): (TS25, RNA in situ) PMID:21905163; (TS25, RNA in situ)
- Itga6 (integrin alpha 6): (TS25, RNA in situ); (TS25, RNA in situ) PMID:21905163
- Jag1 (jagged 1): (TS25, RNA in situ); (TS25, RNA in situ) PMID:21905163
- Kdm1a (lysine (K)-specific demethylase 1A): (TS25, RNA in situ) PMID:21905163; (TS25, RNA in situ); 1 more
- Kdr (kinase insert domain protein receptor): (TS25, RNA in situ)
- Lef1 (lymphoid enhancer binding factor 1): (TS25, RNA in situ) PMID:21905163
- Mlh1 (mutL homolog 1): (TS25, RNA in situ) PMID:23920106
- Pdgfrb (platelet derived growth factor receptor, beta polypeptide): (TS25, RNA in situ); (TS25, RNA in situ) PMID:21905163
- Pms2 (PMS1 homolog2, mismatch repair system component): (TS25, RNA in situ) PMID:23920106
- Ptk2 (PTK2 protein tyrosine kinase 2): (TS25, RNA in situ) PMID:21905163
- Rac1 (Rac family small GTPase 1): (TS25, RNA in situ)
- Rgs5 (regulator of G-protein signaling 5): (TS25, RNA in situ) PMID:21905163; (TS25, RNA in situ)
- Wnt1 (WNT family member 1): (TS25, RNA in situ)
- Zeb2 (zinc finger E-box binding homeobox 2): (TS25, RNA in situ) PMID:21905163
